Organism: Homo sapiens
Source: ChEA3 tissue library, heart
Content: genes co-expressed with the factor in samples of this tissue

Co-expressed genes (300):
CDCA5, RAD54L, FOXM1, CDCA8, TIMELESS, CCNB2, ESPL1, UBE2C, CDC20, RNASEH2A, RMI2, HMGB3, SMARCD1, PSRC1, MCM7, PLK1, FBL, PKMYT1, CDC25A, LMNB1, SPAG5, NKAIN1, INAVA, PASK, CDC25C,
ORC1, NCAPH, DDX11, FANCA, MCM6, IGLON5, TCF3, AUNIP, POC1A, CDCA3, KIFC1, CCNB1, PAICS, MCM2, UGT3A2, ZWINT, SKA3, LIG1, CENPH, KPNA2, VANGL2, PAFAH1B3, CDC6, GTSE1, CEP72,
PHGDH, SINHCAF, SACK1D, RCC2, GINS2, KIF4A, TTLL4, CKS1B, DEPDC1B, HAPLN4, KIF2C, BUB1B, CLN6, LPAR2, LMNB2, TEDC2, SNRPA, KDM2B, CDCA4, TK1, NRM, SSRP1, TUBB, NUDT10, UNG,
GINS1, TRAIP, SELENOV, CLDN6, CELSR3, HJURP, SBK1, KIF5C, CHTF18, DLGAP5, PTBP1, SACK1H, CDCA7, RUVBL1, GMNN, RFWD3, SLC5A6, EPHX3, TRIP13, CACNG4, POLA2, CHEK1, H2AZ1, PIMREG, CCNE1,
SV2A, CGN, RRM2, SRSF2, PCNA, CDC45, GPC2, CENPM, KCNQ2, FANCD2, HIC2, NCAPG2, FBN3, JPT2, SAE1, SALL2, LSR, SNRPB, MCM10, SRSF7, HASPIN, FOXA3, CHEK2, PATZ1, DSCC1,
RAB25, DTYMK, PIF1, PTTG1, KDF1, ZNF48, TYMS, PHF21B, BCL2L12, EFNA4, KIF21B, ARHGAP19, SMARCA4, KHDRBS1, FANCI, NUP210, RFC3, H2AX, AURKA, LAS1L, SALL3, GABRQ, MACROH2A2, GYG2, KRT8,
RAB38, POLE, LRRTM1, SLC7A3, CNIH2, FGFR4, EZH2, ABRACL, KDM1A, DDIAS, GPR143, ST8SIA3, ALYREF, FOXH1, PTMA, CELF3, MCM3, SLC25A13, NUP62, RNF44, TCERG1L, ACTB, KIF22, ADGRG5, MIS18A,
ESRP1, TRIM28, BORA, LOC102724560, CDK4, SMARCB1, RPSA, SULT4A1, AURKB, GPR19, CD24, HROB, PSMC3IP, CPSF4, APEX1, MASTL, FSCN1, PLK4, NELFA, NUDT1, MREG, PRIM1, CLDN3, SSBP3, CKS2,
CERS1, RPS6KA1, RPS2, SEPTIN3, SKA1, CSRP2, MEX3A, NEMP1, FBXO5, TCF7, SEPHS1, C19orf84, NOLC1, CCNA2, EXO1, ALDH7A1, LLGL2, WDR5, HMGA1, TMEFF1, SEMA6A, CIT, RPS10, NLE1, SLBP,
RAN, NUP85, SAPCD2, RFC5, EFNA2, MSI1, NONO, SPMIP5, E2F1, PRSS8, PFAS, GNG4, STIL, ZNF93, LIN28A, GEMIN4, TGIF2, LRRN1, DTL, PIANP, NIPSNAP1, CENPU, CCT2, KRT16P3, KREMEN2,
NELL2, RPL7A, NECAB2, RNPS1, NLRP2, ATIC, NPM1, ZFP42, HNRNPM, RTN4R, KIF23, CBX1, CSE1L, CENPV, RCOR2, KIF20A, HPDL, INCENP, CRB3, SLC2A3, GTF3C2, KRT16P1, FEN1, ELOVL6, CACNA2D2,
TESMIN, ESRP2, CAD, ZNF695, SSC4D, CDH24, CCDC137, NASP, RRP1B, PNN, STX3, FUS, AP1M2, GAL3ST1, BUB1, CSNK2A2, NLGN3, AAAS, TPX2, P2RX2, COPS7B, PROKR1, CDC20P1, LRRC4, SRC

Transcription factor: MYBL2 (MYB proto-oncogene like 2)
